Organism: Mus musculus
Source: miEAA, miRWalk GO mature

microRNAs (6):
- mmu-miR-136-5p
- mmu-miR-223-3p
- mmu-miR-301b-3p
- mmu-miR-425-5p
- mmu-miR-7b-5p
- mmu-miR-9-5p

microRNA set: GO0032387 negative regulation of intracellular transport
